HEXIM1 (Homo sapiens): relations recorded in curated interaction databases (part 1 of 2)

HEXIM1 interacts with AAGAB (BioGRID) [PMID 29845934]; AAMDC (IntAct/BioGRID) [PMID 24981860]; AAMP (BioGRID) [PMID 29845934]; ACKR3 (BioGRID) [PMID 29845934]; ACLY (BioGRID) [PMID 29845934]; ACTA1 (BioGRID) [PMID 29845934]; ACTA2 (BioGRID) [PMID 29845934, 33961781]; ACTB (BioGRID) [PMID 29845934]; ACTBL2 (BioGRID) [PMID 29845934]; ACTC1 (BioGRID) [PMID 29845934]; ACTG1 (BioGRID) [PMID 29845934]; ACTG2 (BioGRID) [PMID 29845934]; ACTR1A (BioGRID) [PMID 29845934]; ACTR1B (BioGRID) [PMID 29845934]; ACTR5 (IntAct/BioGRID) [PMID 26496610]; ADGRD1 (BioGRID) [PMID 29845934]; AFF1 (BioGRID) [PMID 21030982, 24367103]; AFF4 (IntAct/BioGRID) [PMID 26186194, 28514442, 33961781]; AFG2A (BioGRID) [PMID 29845934]; AGL (BioGRID) [PMID 29845934]; AGO1 (BioGRID) [PMID 29845934]; AHCY (BioGRID) [PMID 29845934]; AHCYL1 (BioGRID) [PMID 29845934]; AHCYL2 (BioGRID) [PMID 29845934]; AKR7L (BioGRID) [PMID 33961781].
HEXIM1 interacts with ALDH18A1 (BioGRID) [PMID 29845934]; ALDH1B1 (BioGRID) [PMID 29845934]; ALDOA (BioGRID) [PMID 29845934]; ALDOC (BioGRID) [PMID 29845934]; ALYREF (BioGRID) [PMID 29845934]; AMOT (IntAct/BioGRID) [PMID 24981860, 29845934]; ANXA2 (BioGRID) [PMID 29845934]; AP1B1 (BioGRID) [PMID 29845934]; AP1M1 (BioGRID) [PMID 22863883, 29845934]; AP1S2 (BioGRID) [PMID 29845934]; AP2A1 (BioGRID) [PMID 29845934]; AP2A2 (BioGRID) [PMID 29845934]; AP2B1 (BioGRID) [PMID 29845934]; AP2M1 (BioGRID) [PMID 29845934]; AR (IntAct/BioGRID) [PMID 33640491]; ARCN1 (BioGRID) [PMID 29845934]; ARGLU1 (IntAct) [PMID 30698747]; ARID1B (BioGRID) [PMID 29845934]; ARK2N (BioGRID) [PMID 29845934]; ASAP2 (BioGRID) [PMID 29845934]; ASH2L (HPRD) [PMID 12670868, 15199122, 16253997, 16603732, 17500065]; ASNS (BioGRID) [PMID 29845934]; ATAD3A (BioGRID) [PMID 29845934]; ATF1 (BioGRID) [PMID 29845934, 29884807]; ATG16L1 (BioGRID) [PMID 30196744].
HEXIM1 interacts with ATN1 (HPRD) [PMID 16713569]; ATP1A1 (BioGRID) [PMID 29845934]; ATP1A2 (BioGRID) [PMID 29845934]; ATP1A3 (BioGRID) [PMID 29845934]; ATP1A4 (BioGRID) [PMID 29845934]; ATP4A (BioGRID) [PMID 29845934]; ATP5F1A (BioGRID) [PMID 29845934]; ATP5F1B (BioGRID) [PMID 29845934]; ATP5F1C (BioGRID) [PMID 29845934]; ATP5PB (BioGRID) [PMID 29845934, 33961781]; ATP5PD (BioGRID) [PMID 29845934]; ATP5PF (BioGRID) [PMID 29845934]; ATP5PO (BioGRID) [PMID 29845934]; ATXN2L (IntAct/BioGRID) [PMID 24981860, 29845934]; AURKA (BioGRID) [PMID 32989298]; BAG6 (BioGRID) [PMID 29845934]; BANF1 (BioGRID) [PMID 29845934]; BLK (BioGRID) [PMID 29845934]; BOLA2 (BioGRID) [PMID 29845934]; BOLA2B (BioGRID) [PMID 29845934]; BRD4 (BioGRID) [PMID 16109377, 18039861, 32416067]; BYSL (BioGRID) [PMID 29845934]; C1QBP (BioGRID) [PMID 29845934]; C1orf116 (BioGRID) [PMID 29845934]; C1orf35 (BioGRID) [PMID 33961781].
HEXIM1 interacts with CAD (BioGRID) [PMID 29845934]; CALML5 (BioGRID) [PMID 29845934]; CAPRIN1 (BioGRID) [PMID 29845934]; CAPZB (BioGRID) [PMID 29845934]; CCAR2 (BioGRID) [PMID 29845934]; CCDC107 (BioGRID) [PMID 29845934]; CCDC124 (BioGRID) [PMID 29845934]; CCDC71 (BioGRID) [PMID 33961781]; CCNT1 (BIND/IntAct/DIP/BioGRID/HPRD) [PMID 12832472, 14580347, 15169877, 15201869, 15855166, 15940264 and 13 more]; CCNT2 (IntAct/BioGRID/HPRD) [PMID 12832472, 26186194, 28514442, 29845934, 33961781]; CCP110 (BioGRID) [PMID 29845934]; CCT2 (BioGRID/HPRD) [PMID 15109492, 29845934]; CCT3 (BioGRID) [PMID 29845934]; CCT4 (BioGRID) [PMID 29845934]; CCT5 (BioGRID) [PMID 29845934]; CCT6A (BioGRID) [PMID 29845934]; CCT6B (BioGRID) [PMID 29845934]; CCT7 (BioGRID) [PMID 29845934]; CCT8 (BioGRID) [PMID 29845934]; CD2BP2 (BioGRID) [PMID 29845934]; CDC37 (BioGRID) [PMID 29845934]; CDC5L (BioGRID) [PMID 29845934]; CDK1 (BioGRID) [PMID 29845934]; CDK12 (BioGRID) [PMID 29845934]; CDK13 (BioGRID) [PMID 29845934].
HEXIM1 interacts with CDK14 (BioGRID) [PMID 29845934]; CDK15 (BioGRID) [PMID 29845934]; CDK16 (BioGRID) [PMID 29845934]; CDK17 (BioGRID) [PMID 29845934]; CDK18 (BioGRID) [PMID 29845934]; CDK2 (BioGRID) [PMID 29845934]; CDK20 (BioGRID) [PMID 29845934]; CDK3 (BioGRID) [PMID 29845934]; CDK4 (BioGRID) [PMID 29845934]; CDK5 (BioGRID) [PMID 29845934]; CDK6 (BioGRID) [PMID 29845934]; CDK9 (IntAct/DIP/BioGRID/HPRD) [PMID 12832472, 14580347, 15169877, 15201869, 15713661, 15713662 and 21 more]; CEP63 (IntAct) [PMID 35709258]; CFL1 (BioGRID) [PMID 29845934]; CFL2 (BioGRID) [PMID 29845934]; CFTR (IntAct) [PMID 36012204]; CHCHD1 (BioGRID) [PMID 29845934]; CHCHD2 (BioGRID) [PMID 29845934]; CHCHD3 (BioGRID) [PMID 29845934]; CHD3 (BioGRID) [PMID 29845934]; CHD4 (BioGRID) [PMID 29845934]; CHD5 (BioGRID) [PMID 29845934]; CHTOP (BioGRID) [PMID 29845934]; CILK1 (BioGRID) [PMID 29845934]; CIRBP (BioGRID) [PMID 29845934].
HEXIM1 interacts with CKAP4 (BioGRID) [PMID 29845934]; CKB (BioGRID) [PMID 29845934]; CLEC14A (BioGRID) [PMID 23979707]; CLK3 (IntAct/BioGRID) [PMID 32707033]; CLTC (BioGRID) [PMID 29845934]; CLTCL1 (BioGRID) [PMID 29845934, 33961781]; CMAS (BioGRID) [PMID 29845934]; CMBL (BioGRID) [PMID 29845934]; CNBP (BioGRID) [PMID 29845934]; COL1A1 (BioGRID) [PMID 29845934]; COPA (BioGRID) [PMID 29845934]; COPB2 (BioGRID) [PMID 29845934]; COPE (BioGRID) [PMID 29845934]; COPG2 (BioGRID) [PMID 29845934]; COPS7B (BioGRID) [PMID 22863883]; CPNE7 (BioGRID) [PMID 29845934]; CPSF7 (IntAct/BioGRID) [PMID 24981860]; CSE1L (BioGRID) [PMID 29845934]; CSNK1D (IntAct/BioGRID) [PMID 24981860]; CSNK2A1 (IntAct/BioGRID) [PMID 26186194, 28514442, 29845934, 33961781]; CSNK2A2 (IntAct/BioGRID) [PMID 26186194, 28514442, 29845934, 33961781]; CSNK2B (BioGRID) [PMID 26186194, 29845934, 35271311]; CSTB (BioGRID) [PMID 29845934]; CSTF2 (BioGRID) [PMID 29845934]; CTTN (IntAct/BioGRID) [PMID 24981860, 26344197].
HEXIM1 interacts with CWC27 (BioGRID) [PMID 29845934]; CXXC1 (HPRD) [PMID 16253997]; DAP3 (BioGRID) [PMID 29845934]; DARS1 (BioGRID) [PMID 29845934]; DBN1 (BioGRID) [PMID 29845934]; DCTN1 (BioGRID) [PMID 29845934]; DCTN2 (BioGRID) [PMID 29845934]; DDB1 (BioGRID) [PMID 29845934]; DDOST (BioGRID) [PMID 35271311]; DDX1 (BioGRID) [PMID 22939629, 29845934]; DDX17 (BioGRID) [PMID 29845934]; DDX18 (BioGRID) [PMID 29845934]; DDX21 (IntAct/DIP/BioGRID) [PMID 25470060, 29845934, 35271311]; DDX3X (BioGRID) [PMID 29845934]; DDX3Y (BioGRID) [PMID 29845934]; DDX4 (BioGRID) [PMID 29845934]; DDX41 (BioGRID) [PMID 29845934]; DDX42 (IntAct/BioGRID) [PMID 24981860]; DDX5 (BioGRID) [PMID 29845934]; DDX50 (BioGRID) [PMID 29845934]; DDX55 (BioGRID) [PMID 33961781]; DDX6 (IntAct/BioGRID) [PMID 24981860, 29845934]; DEK (IntAct/BioGRID) [PMID 24981860, 29845934]; DHX15 (BioGRID) [PMID 29845934]; DHX30 (BioGRID) [PMID 29845934].
HEXIM1 interacts with DHX36 (BioGRID) [PMID 29845934]; DHX57 (BioGRID) [PMID 29845934]; DHX9 (BioGRID) [PMID 17531811, 29845934]; DISC1 (BioGRID) [PMID 29845934]; DNAH7 (BioGRID) [PMID 29845934]; DNAJA1 (BioGRID) [PMID 29845934]; DNAJB11 (BioGRID) [PMID 29845934]; DNAJC10 (BioGRID) [PMID 29845934]; DNAJC7 (BioGRID) [PMID 29845934]; DOCK9 (BioGRID) [PMID 29845934]; DOT1L (BioGRID) [PMID 35850772]; DRG1 (BioGRID) [PMID 29845934]; DSP (BioGRID) [PMID 29845934]; DSPP (BioGRID) [PMID 29845934]; DSTN (BioGRID) [PMID 29845934]; DUT (BioGRID) [PMID 29845934]; DYNC1H1 (BioGRID) [PMID 22939629, 29845934]; DYNC1I2 (BioGRID) [PMID 29845934]; DYNC1LI1 (BioGRID) [PMID 29845934]; DYNLL1 (BioGRID) [PMID 29845934]; DYRK1A (BioGRID) [PMID 30979931]; E2F4 (BioGRID) [PMID 35253629]; EDC4 (BioGRID) [PMID 29845934]; EDF1 (BioGRID) [PMID 29845934]; EEF1A1 (BioGRID) [PMID 29845934].
HEXIM1 interacts with EEF1A2 (IntAct/BioGRID) [PMID 26186194, 28514442, 29845934]; EEF1B2 (BioGRID) [PMID 29845934]; EEF1D (BioGRID) [PMID 29845934]; EEF1E1 (BioGRID) [PMID 29845934]; EEF1G (BioGRID) [PMID 29845934]; EEF2 (BioGRID) [PMID 29845934]; EFTUD2 (BioGRID) [PMID 28515276, 29845934]; EGFR (IntAct/BioGRID) [PMID 20029029, 31980649]; EGLN3 (BioGRID) [PMID 24015760]; EIF1AD (BioGRID) [PMID 33961781]; EIF1AX (BioGRID) [PMID 29845934]; EIF1AY (BioGRID) [PMID 29845934]; EIF2S1 (BioGRID) [PMID 29845934]; EIF3A (BioGRID) [PMID 29845934]; EIF3B (BioGRID) [PMID 29845934]; EIF3C (BioGRID) [PMID 29845934]; EIF3D (BioGRID) [PMID 29845934]; EIF3E (BioGRID) [PMID 29845934]; EIF3G (BioGRID) [PMID 29845934]; EIF3H (BioGRID) [PMID 29845934]; EIF3I (BioGRID) [PMID 29845934]; EIF3K (BioGRID) [PMID 29845934]; EIF3L (BioGRID) [PMID 29845934]; EIF3M (BioGRID) [PMID 29845934]; EIF4A1 (BioGRID) [PMID 29845934].
HEXIM1 interacts with EIF4A2 (BioGRID) [PMID 29845934]; EIF4A3 (BioGRID) [PMID 29845934]; EIF5A (IntAct/BioGRID) [PMID 24981860, 29845934]; EIF5A2 (BioGRID) [PMID 29845934]; EIF5AL1 (BioGRID) [PMID 29845934]; ELOC (BioGRID) [PMID 29845934]; ENAH (BioGRID) [PMID 29845934]; ENO1 (BioGRID) [PMID 29845934]; ENO2 (BioGRID) [PMID 29845934]; ENO3 (BioGRID) [PMID 29845934]; EPHA2 (IntAct/BioGRID) [PMID 26496610]; EPM2A (BioGRID) [PMID 29845934]; EPRS1 (BioGRID) [PMID 29845934]; ERAL1 (BioGRID) [PMID 29845934]; ERH (BioGRID) [PMID 29845934]; ESR1 (BIND/IntAct/BioGRID/HPRD) [PMID 15940264, 16603732, 31527615]; ESR2 (BioGRID) [PMID 29509190]; ETFB (BioGRID) [PMID 29845934]; EWSR1 (BioGRID) [PMID 29845934]; FAM98A (BioGRID) [PMID 29845934]; FARSA (BioGRID) [PMID 29845934]; FARSB (BioGRID) [PMID 29845934]; FASN (BioGRID) [PMID 29845934]; FDFT1 (BioGRID) [PMID 29845934]; FGFR1 (BioGRID) [PMID 29845934].
HEXIM1 interacts with FGFR2 (BioGRID) [PMID 29845934]; FGFR3 (BioGRID) [PMID 29845934]; FGFR4 (BioGRID) [PMID 29845934]; FGR (BioGRID) [PMID 29845934]; FHL2 (BioGRID) [PMID 22863883]; FLNA (BioGRID) [PMID 29845934]; FSTL4 (BioGRID) [PMID 29845934]; FTSJ3 (BioGRID) [PMID 33961781]; FUS (BioGRID) [PMID 29845934, 29884807]; FYN (BioGRID) [PMID 29845934]; G3BP1 (BioGRID) [PMID 29845934]; GAPDH (BioGRID) [PMID 29845934]; GARS1 (BioGRID) [PMID 29845934]; GATAD2A (BioGRID) [PMID 29845934]; GATAD2B (BioGRID) [PMID 29845934]; GET4 (BioGRID) [PMID 29845934]; GFAP (BioGRID) [PMID 29845934]; GNL3 (BioGRID) [PMID 29845934]; GPKOW (BioGRID) [PMID 33961781]; GRN (BioGRID) [PMID 29845934]; GRWD1 (BioGRID) [PMID 29845934]; GSTM1 (BioGRID) [PMID 29845934]; GSTM2 (BioGRID) [PMID 29845934]; GSTM4 (BioGRID) [PMID 29845934]; GSTP1 (BioGRID) [PMID 29845934].
HEXIM1 interacts with GTF2I (BioGRID) [PMID 29845934]; GTF2IRD2 (BioGRID) [PMID 29845934]; GTF2IRD2B (BioGRID) [PMID 29845934]; H1-1 (BioGRID) [PMID 29845934]; H1-10 (BioGRID) [PMID 29845934]; H1-2 (BioGRID) [PMID 29845934]; H1-3 (BioGRID) [PMID 29845934]; H1-4 (BioGRID) [PMID 29845934]; H1-6 (BioGRID) [PMID 29845934]; H2AC1 (BioGRID) [PMID 29845934]; H2AC11 (BioGRID) [PMID 29845934]; H2AC12 (BioGRID) [PMID 29845934]; H2AC13 (BioGRID) [PMID 29845934]; H2AC14 (BioGRID) [PMID 29845934]; H2AC15 (BioGRID) [PMID 29845934]; H2AC16 (BioGRID) [PMID 29845934]; H2AC17 (BioGRID) [PMID 29845934]; H2AC18 (BioGRID) [PMID 29845934]; H2AC19 (BioGRID) [PMID 29845934]; H2AC20 (BioGRID) [PMID 29845934]; H2AC21 (BioGRID) [PMID 29845934]; H2AC25 (BioGRID) [PMID 29845934]; H2AC4 (BioGRID) [PMID 29845934]; H2AC6 (BioGRID) [PMID 29845934]; H2AC7 (BioGRID) [PMID 29845934].
HEXIM1 interacts with H2AC8 (BioGRID) [PMID 29845934]; H2AJ (BioGRID) [PMID 29845934]; H2AX (BioGRID) [PMID 29845934]; H2AZ1 (BioGRID) [PMID 29845934]; H2AZ2 (BioGRID) [PMID 29845934]; H2BC1 (BioGRID) [PMID 29845934]; H2BC10 (BioGRID) [PMID 29845934]; H2BC11 (BioGRID) [PMID 29845934]; H2BC12 (BioGRID) [PMID 29845934]; H2BC12L (BioGRID) [PMID 29845934]; H2BC13 (BioGRID) [PMID 29845934]; H2BC14 (BioGRID) [PMID 29845934]; H2BC15 (BioGRID) [PMID 29845934]; H2BC17 (BioGRID) [PMID 29845934]; H2BC18 (BioGRID) [PMID 29845934]; H2BC21 (BioGRID) [PMID 29845934]; H2BC26 (BioGRID) [PMID 29845934]; H2BC3 (BioGRID) [PMID 29845934]; H2BC4 (BioGRID) [PMID 29845934]; H2BC5 (BioGRID) [PMID 29845934]; H2BC6 (BioGRID) [PMID 29845934]; H2BC7 (BioGRID) [PMID 29845934]; H2BC8 (BioGRID) [PMID 29845934]; H2BC9 (BioGRID) [PMID 29845934]; H4C1 (BioGRID) [PMID 29845934].
HEXIM1 interacts with H4C11 (BioGRID) [PMID 29845934]; H4C12 (BioGRID) [PMID 29845934]; H4C13 (BioGRID) [PMID 29845934]; H4C14 (BioGRID) [PMID 29845934]; H4C15 (BioGRID) [PMID 29845934]; H4C16 (BioGRID) [PMID 29845934]; H4C2 (BioGRID) [PMID 29845934]; H4C3 (BioGRID) [PMID 29845934]; H4C4 (BioGRID) [PMID 29845934]; H4C5 (BioGRID) [PMID 29845934]; H4C6 (BioGRID) [PMID 29845934]; H4C8 (BioGRID) [PMID 29845934]; H4C9 (BioGRID) [PMID 29845934]; HADHA (BioGRID) [PMID 29845934]; HAUS2 (IntAct/BioGRID) [PMID 26496610]; HBA1 (BioGRID) [PMID 29845934]; HBA2 (BioGRID) [PMID 29845934]; HCFC1 (BioGRID/HPRD) [PMID 12670868, 15199122, 29845934]; HCK (BioGRID) [PMID 29845934]; HDAC1 (BioGRID/HPRD) [PMID 12670868, 24015760, 29845934]; HDAC2 (BioGRID/HPRD) [PMID 12670868, 29845934]; HES1 (BioGRID) [PMID 29845934]; HEXIM2 (IntAct/BioGRID) [PMID 15713661, 26186194, 28514442, 29845934, 32296183, 33961781]; HIF1A (BioGRID) [PMID 24015760]; HIPK2 (BioGRID) [PMID 36736316].
HEXIM1 interacts with HMGB1 (BioGRID) [PMID 29845934]; HMGB2 (BioGRID) [PMID 29845934]; HMGB3 (BioGRID) [PMID 29845934]; HNRNPA0 (BioGRID) [PMID 29845934]; HNRNPA1 (BioGRID) [PMID 29845934]; HNRNPA1L2 (BioGRID) [PMID 29845934]; HNRNPA2B1 (BioGRID) [PMID 29845934]; HNRNPA3 (BioGRID) [PMID 29845934]; HNRNPAB (BioGRID) [PMID 29845934]; HNRNPC (BioGRID) [PMID 29845934]; HNRNPCL1 (BioGRID) [PMID 29845934]; HNRNPD (BioGRID) [PMID 29845934]; HNRNPDL (BioGRID) [PMID 29845934]; HNRNPF (BioGRID) [PMID 29845934]; HNRNPH1 (BioGRID) [PMID 26760575, 29845934]; HNRNPH2 (BioGRID) [PMID 29845934]; HNRNPH3 (BioGRID) [PMID 29845934]; HNRNPK (BioGRID) [PMID 29845934]; HNRNPL (BioGRID) [PMID 29845934]; HNRNPM (BioGRID) [PMID 29845934]; HNRNPR (BioGRID) [PMID 29845934]; HNRNPU (BioGRID) [PMID 29845934]; HNRNPUL1 (BioGRID) [PMID 29845934]; HOXA3 (BioGRID) [PMID 29845934]; HP1BP3 (BioGRID) [PMID 29845934].
HEXIM1 interacts with HPRT1 (BioGRID) [PMID 29845934]; HRNR (BioGRID) [PMID 29845934]; HSD17B10 (BioGRID) [PMID 29845934]; HSP90AA1 (BioGRID/HPRD) [PMID 12670868, 29845934]; HSP90AB1 (BioGRID) [PMID 29845934]; HSP90B1 (BioGRID) [PMID 29845934]; HSPA1A (HPRD) [PMID 12670868]; HSPA1B (HPRD) [PMID 12670868]; HSPA1L (BioGRID) [PMID 29845934]; HSPA2 (BioGRID) [PMID 29845934]; HSPA4 (BioGRID) [PMID 29845934]; HSPA4L (BioGRID) [PMID 29845934]; HSPA5 (BioGRID) [PMID 29845934]; HSPA6 (BioGRID) [PMID 29845934]; HSPA8 (BioGRID/HPRD) [PMID 12670868, 29845934, 32687490]; HSPA9 (BioGRID) [PMID 29845934]; HSPBP1 (BioGRID) [PMID 29845934]; HSPD1 (BioGRID) [PMID 22939629, 29845934]; HSPE1 (BioGRID) [PMID 29845934]; HSPH1 (BioGRID) [PMID 29845934]; HTATSF1 (BioGRID) [PMID 29845934]; HTRA3 (BioGRID) [PMID 29845934]; IGF2BP1 (BioGRID) [PMID 29845934]; IGF2BP2 (BioGRID) [PMID 29845934]; IGF2BP3 (BioGRID) [PMID 29845934].
HEXIM1 interacts with IGKV2-30 (BioGRID) [PMID 29845934]; ILF2 (BioGRID) [PMID 29845934]; ILF3 (BioGRID) [PMID 29845934]; IMMT (BioGRID) [PMID 29845934]; KARS1 (BioGRID) [PMID 29845934]; KHSRP (BioGRID) [PMID 29845934]; KIF5A (BioGRID) [PMID 29845934]; KIF5B (BioGRID) [PMID 29845934]; KIF5C (BioGRID) [PMID 29845934]; KLHL13 (BioGRID) [PMID 33961781]; KLHL9 (BioGRID) [PMID 33961781]; KMT2A (HPRD) [PMID 15199122, 15960975]; KMT2B (HPRD) [PMID 17500065]; KMT2C (HPRD) [PMID 17500065]; KMT2D (HPRD) [PMID 16603732]; KPNA2 (BioGRID) [PMID 29845934]; KPNB1 (BioGRID) [PMID 29845934]; KRI1 (BioGRID) [PMID 29845934]; KRR1 (BioGRID) [PMID 29845934]; KRT1 (BioGRID) [PMID 29845934]; KRT10 (BioGRID) [PMID 29845934]; KRT13 (BioGRID) [PMID 29845934]; KRT14 (BioGRID) [PMID 29845934]; KRT15 (BioGRID) [PMID 29845934]; KRT16 (BioGRID) [PMID 29845934].
HEXIM1 interacts with KRT17 (BioGRID) [PMID 29845934]; KRT18 (BioGRID) [PMID 29845934]; KRT19 (BioGRID) [PMID 29845934]; KRT2 (BioGRID) [PMID 29845934]; KRT20 (BioGRID) [PMID 29845934]; KRT222 (BioGRID) [PMID 29845934]; KRT24 (BioGRID) [PMID 29845934]; KRT25 (BioGRID) [PMID 29845934]; KRT26 (BioGRID) [PMID 29845934]; KRT27 (BioGRID) [PMID 29845934]; KRT28 (BioGRID) [PMID 29845934]; KRT3 (BioGRID) [PMID 29845934]; KRT31 (BioGRID) [PMID 29845934]; KRT32 (BioGRID) [PMID 29845934]; KRT33B (BioGRID) [PMID 29845934]; KRT35 (BioGRID) [PMID 29845934]; KRT36 (BioGRID) [PMID 29845934]; KRT37 (BioGRID) [PMID 29845934]; KRT38 (BioGRID) [PMID 29845934]; KRT4 (BioGRID) [PMID 29845934]; KRT5 (BioGRID) [PMID 29845934]; KRT6A (BioGRID) [PMID 29845934]; KRT6B (BioGRID) [PMID 29845934]; KRT6C (BioGRID) [PMID 29845934]; KRT7 (BioGRID) [PMID 29845934].
HEXIM1 interacts with KRT71 (BioGRID) [PMID 29845934]; KRT72 (BioGRID) [PMID 29845934]; KRT73 (BioGRID) [PMID 29845934]; KRT74 (BioGRID) [PMID 29845934]; KRT75 (BioGRID) [PMID 29845934]; KRT76 (BioGRID) [PMID 29845934]; KRT77 (BioGRID) [PMID 29845934]; KRT79 (BioGRID) [PMID 29845934]; KRT8 (BioGRID) [PMID 29845934]; KRT80 (BioGRID) [PMID 29845934]; KRT84 (BioGRID) [PMID 29845934]; KRT9 (BioGRID) [PMID 29845934]; LANCL1 (BioGRID) [PMID 29845934]; LARP7 (IntAct/DIP/BioGRID) [PMID 18281698, 18483487, 20562857, 24367103, 25470060, 26186194 and 6 more]; LARS1 (BioGRID) [PMID 29845934]; LATS1 (BioGRID) [PMID 35941108]; LBR (BioGRID) [PMID 29845934]; LCK (BioGRID) [PMID 29845934]; LCP1 (BioGRID) [PMID 29845934]; LDHA (BioGRID) [PMID 29845934]; LDHB (BioGRID) [PMID 29845934]; LMNA (IntAct/BioGRID) [PMID 24981860]; LRPPRC (BioGRID) [PMID 29845934]; LSM14A (BioGRID) [PMID 29845934]; LSM14B (BioGRID) [PMID 29845934].
HEXIM1 interacts with LSM2 (BioGRID) [PMID 29845934]; LSM4 (BioGRID) [PMID 29845934]; LSM8 (BioGRID) [PMID 29845934]; LTV1 (BioGRID) [PMID 29845934]; LYN (BioGRID) [PMID 29845934]; MACF1 (BioGRID) [PMID 29845934]; MACROH2A2 (IntAct/BioGRID) [PMID 28514442, 33961781]; MAGED2 (BioGRID) [PMID 29845934]; MAK (BioGRID) [PMID 29845934]; MAP4 (BioGRID) [PMID 29845934]; MAP7 (BioGRID) [PMID 29845934]; MAPK1 (BioGRID) [PMID 29845934]; MAPK3 (BioGRID) [PMID 29845934]; MAPK4 (BioGRID) [PMID 29845934]; MARS1 (BioGRID) [PMID 29845934]; MATR3 (BioGRID) [PMID 29845934, 35831314]; MBIP (HPRD) [PMID 16189514]; MCM2 (BioGRID) [PMID 29845934]; MCM4 (BioGRID) [PMID 29845934]; MCM5 (BioGRID) [PMID 29845934]; MCMBP (BioGRID) [PMID 29845934]; MDH2 (BioGRID) [PMID 29845934]; MDM2 (BioGRID) [PMID 19617712]; MECP2 (IntAct/BioGRID) [PMID 24981860]; MED1 (BioGRID) [PMID 29845934].